Gene set: G54992WG
Species: Homo sapiens
Database: Harmonizome dataset GlyGen Glycosylated Proteins
Link: https://glygen.org/glycan/G54992WG
Set type: glycan
Association: protein-ligand (chemical) associations curated from protein association studies
Measurement: association by literature curation

Genes (7):
- AHSG (alpha 2-HS glycoprotein)
- ALCAM (activated leukocyte cell adhesion molecule)
- F13B (coagulation factor XIII B chain)
- HJURP (Holliday junction recognition protein)
- IGHG2 (immunoglobulin heavy constant gamma 2 (G2m marker))
- MMRN1 (multimerin 1)
- PTPRZ1 (protein tyrosine phosphatase receptor type Z1)
